Disease: long QT syndrome 13
Species: Xenopus tropicalis
Database: Alliance of Genome Resources disease annotations
Description: A long QT syndrome that has material basis in dominant inheritance of mutation in the KCNJ5 gene on chromosome 11q24.3.
Identifier: DOID:0110654
Synonyms: LQT13
Parent terms: is a autosomal dominant disease; is a long QT syndrome
Evidence codes: IEA electronic annotation

Associated genes (1):
- kcnj5 (potassium inwardly rectifying channel subfamily J member 5): implicated via orthology, IEA based on KCNJ5 (Hsa)
